GO term: axoneme assembly
Species: Homo sapiens
Database: Gene Ontology annotations
Description: The assembly and organization of an axoneme, the bundle of microtubules and associated proteins that forms the core of cilia (also called flagella) in eukaryotic cells and is responsible for their movements.
Identifier: GO:0035082
Synonyms: ciliary axoneme assembly; cilium axoneme assembly; flagellar axoneme assembly; flagellum axoneme assembly
Parent terms: is a microtubule bundle formation; is a cellular component assembly; part of cilium assembly
Child terms with annotated genes: sperm axoneme assembly (30); radial spoke assembly (3); axonemal dynein complex assembly (39); axonemal central apparatus assembly (6)
Aspect: biological process
Evidence codes: IBA biological aspect of ancestor; IDA direct assay; IEA electronic annotation; IMP mutant phenotype; ISS sequence or structural similarity

Genes annotated directly (23):
- CFAP74 (cilia and flagella associated protein 74): involved in, ISS
- SPACA9 (sperm acrosome associated 9): involved in, IDA PMID:36191189
- IFT56 (intraflagellar transport 56): involved in, ISS; IEA
- DRC1 (dynein regulatory complex subunit 1): involved in, IEA
- LRGUK (leucine rich repeats and guanylate kinase domain containing): involved in, ISS; IBA
- DRC4 (dynein regulatory complex subunit 4): involved in, IMP PMID:27120127; IBA
- TOGARAM1 (TOG array regulator of axonemal microtubules 1): involved in, ISS
- CCDC13 (coiled-coil domain containing 13): involved in, IEA
- RP1 (RP1 axonemal microtubule associated): involved in, ISS; IBA; IEA
- CCDC40 (coiled-coil domain 40 molecular ruler complex subunit): involved in, IEA; IBA
- SPAG16 (sperm associated antigen 16): involved in, IMP PMID:17699735; IBA; IEA
- STK36 (serine/threonine kinase 36): involved in, IMP PMID:28543983
- TTLL3 (tubulin tyrosine ligase like 3): involved in, ISS; IBA
- PIERCE2 (piercer of microtubule wall 2): involved in, IEA; ISS
- DCX (doublecortin): involved in, IEA
- FOXJ1 (forkhead box J1): involved in, IMP PMID:31630787
- RSPH4A (radial spoke head component 4A): involved in, IMP PMID:19200523; IBA
- CFAP46 (cilia and flagella associated protein 46): involved in, IEA; ISS
- HOATZ (HOATZ cilia and flagella associated protein): involved in, ISS; IEA
- PIERCE1 (piercer of microtubule wall 1): involved in, IEA; ISS
- RSPH9 (radial spoke head component 9): involved in, IMP PMID:19200523; IEA; IBA
- RSPH1 (radial spoke head component 1): involved in, IMP PMID:23993197; IBA
- CFAP206 (cilia and flagella associated protein 206): involved in, ISS

Genes annotated directly: involved in, IBA (6):
- TTLL8 (tubulin tyrosine ligase like 8)
- JHY (junctional cadherin complex regulator)
- CPLANE2 (ciliogenesis and planar polarity effector complex subunit 2)
- RP1L1 (RP1 like 1)
- DNAAF1 (dynein axonemal assembly factor 1)
- RSPH6A (radial spoke head 6 homolog A)

Further genes annotated to more specific terms (68):
TBC1D21, CEP131, DRC7, DNAAF2, DRC9, SPEF1, MEIG1, CFAP43, SPEF2, FSIP2, CCDC39, DNAI3, DNAAF3, SPAG17, DNAH5, CFAP58, SPAG1, BBS2, BBOF1, DNHD1, CFAP47, CFAP157, TTLL5, TTLL1, ODAD3,
DNAI1, LRRC23, CFAP65, DNAAF11, DNAL1, DNAH12, CFAP100, DNAAF8, CFAP69, CFAP44, DNAAF6, ZMYND10, TTC12, DNAH1, CFAP20, MNS1, DNAJB13, DNAAF19, DNAH3, CCDC146, CFAP73, DNAH17, DNAAF5, ARMC2, DNAAF4,
ODAD2, DNAH7, DNAAF10, CFAP91, ZMYND12, DNAI2, CCDC63, TPGS1, DRC2, DNAI4, DAW1, CFAP97D1, DNAH8, ODAD1, CLXN, DNAH2, HYDIN, ODAD4
